GALR1
Homo sapiens, miEAA, miRTarBase mature

microRNAs (8):
- hsa-miR-130b-5p
- hsa-miR-335-3p
- hsa-miR-411-5p
- hsa-miR-452-3p
- hsa-miR-4753-3p
- hsa-miR-6817-3p
- hsa-miR-6873-3p
- hsa-miR-7110-3p
